# PMC8452081-pbio.3001378.s005.xlsx-DOWN-Gene Symbol

Organism: Homo sapiens
Source: Enrichr library Rummagene signatures
Set type: gene sets mined from supplementary tables of open-access papers
Resource: https://rummagene.com/

Labelled down (1355):
A1BG, A4GALT, ABCC10, ABHD15, ABLIM3, ABR, ACAD11, ACAT2, ACBD6, ACER3, ACO1, ACOT4, ACOT7, ACOT9, ACSL1, ACSL4, ACTB, ACTN1, ACTR1A, ADAM19, ADAM8, ADAM9, ADAMTS1, ADAMTS15, ADAMTS6,
ADAMTS7, ADAMTS9, ADGRA3, ADGRE2, ADGRE5, ADTRP, AEBP1, AFAP1, AFAP1L1, AFAP1L2, AGRN, AIDA, AJAP1, AK3, AKAP12, AKT3, ALDH1A3, ALDH1B1, ALDH7A1, ALG10, ALG10B, ALOX15B, AMIGO2, AMOT, ANGPTL4,
ANK1, ANLN, ANO1, ANO4, ANO6, ANPEP, ANTXR1, ANTXR2, ANXA11, ANXA2, ANXA2P2, ANXA3, ANXA5, ANXA6, ANXA8, ANXA8L1, AP2B1, APLP2, APOBEC3B, APOBEC3D, APOBEC3F, APOBEC3G, APOBEC3H, APOE, ARF4,
ARHGAP10, ARHGAP18, ARHGAP21, ARHGAP25, ARHGAP31, ARHGEF40, ARL3, ARL4C, ARL6IP5, ARPC1A, ARPC1B, ARSB, ARSK, ARV1, ASAP2, ASPH, ATL3, ATOSB, ATP11C, ATP13A2, ATP2C1, ATP8A2, ATP9A, AVEN, AXL,
B3GNT3, B4GALT2, B4GALT6, B4GAT1, BACE2, BAG2, BCAP29, BCAR1, BCAR3, BFAR, BHLHE41, BICC1, BID, BIN1, BIRC3, BIRC5, BLVRA, BMP1, BMP6, BMPR2, BNC1, BNC2, BOC, BOK, BPGM,
BRIP1, BST1, BTBD1, BUB1, C1GALT1, C1QTNF1, C2CD2, C2CD4C, C3, CACNB1, CACNB3, CACNG4, CALD1, CALM2, CALR, CALU, CAMK2N1, CAP1, CAPG, CAPN2, CAPNS1, CARD11, CARS2, CASP7, CASP8,
CAV1, CAV2, CAVIN3, CBR3, CBX3, CCBE1, CCDC18, CCDC24, CCDC74A, CCDC74B, CCDC8, CCDC80, CCDC82, CCDC88A, CCDC92, CCM2, CCNB2, CCND1, CCND3, CCNJL, CCNYL1, CCNYL2, CCNYL3, CD109, CD151,
CD164L2, CD1D, CD276, CD47, CD59, CD82, CD86, CD99, CDC14A, CDC14B, CDC14C, CDCA3, CDCA7L, CDH10, CDH11, CDH13, CDH18, CDH2, CDHR1, CDK14, CDK16, CDK18, CDK5R1, CDKL2, CDKN3,
CDYL2, CEACAM1, CEACAM5, CEACAM6, CEACAM7, CELSR1, CENPI, CENPK, CEP55, CEP83, CEP89, CERCAM, CERS2, CETN3, CFL2, CGB1, CGB2, CGB3, CGB5, CGB7, CGB8, CHMP3, CHRNA5, CHRNB1, CHST14,
CHST3, CHST8, CHSY3, CIBAR1, CIP2A, CITED4, CLMP, CLOCK, CLSTN1, CLSTN2, CMBL, CMC4, CMPK2, CMTM4, CMTM7, CNKSR2, CNN1, CNN2, CNN3, CNTLN, CNTNAP1, CNTNAP3, CNTNAP3B, CNTNAP3C, COL12A1,
COL13A1, COL17A1, COL1A2, COL22A1, COL4A1, COL4A2, COL5A1, COL6A1, COL8A1, COL9A2, COLGALT1, CORO1A, CORO6, CPAP, CPNE2, CPNE7, CPS1, CRACR2B, CREB3, CREBL2, CRELD1, CRLF1, CSF2, CSMD2, CSNK1G3,
CSPG4, CSRP1, CTNNAL1, CTNNB1, CTSZ, CTXN1, CUEDC1, CUL7, CXCL5, CXCL6, CYB5R3, CYGB, CYP27B1, CYP2U1, CYP51A1, CYYR1, DAB2, DAG1, DAZAP1, DBN1, DCAF5, DCAF6, DCBLD2, DCHS1, DCTN1,
DCTPP1, DCUN1D4, DDHD2, DDR1, DDX60, DENND2B, DEPDC1, DERL3, DESI1, DHRSX, DHX58, DIAPH3, DIO1, DIXDC1, DKK1, DKK3, DLC1, DLGAP5, DNAH5, DNAJB4, DNAJC10, DNAJC13, DNAJC6, DNASE1L1, DOCK4,
DOCK5, DOCK7, DOK3, DPY19L1, DPYD, DPYSL2, DRAM1, DSCAM, DSG2, DTL, DTX3L, DUSP4, DUSP6, DYM, DYNC1LI2, DYNLT1, DYNLT2B, DYRK3, DYSF, EBP, ECE1, ECM1, ECT2, EFEMP1, EFEMP2,
EFNB3, EHD2, EID1, EIF2AK2, EIF4E3, ELAPOR1, ELFN2, ELOVL5, ELOVL6, EMP3, ENG, ENTPD6, ENTR1, ENTREP3, EOGT, EPB41L2, EPB41L5, EPHB2, EPM2A, EPOP, EPSTI1, ERAP1, ERLIN1, ERO1A, ERO1B,
ESPN, ESYT1, ETHE1, ETS1, ETV4, ETV5, EVA1A, EVI5, EXT1, F2R, FAABTP, FAAH, FABP3, FADS2, FAM114A1, FAM120A, FAM177A1, FAM20C, FAM3C, FAM78A, FANCM, FAP, FARP1, FAXC, FBN1,
FBN2, FBXL4, FBXL6, FBXO15, FBXO2, FCMR, FCRLA, FDFT1, FDPS, FERMT1, FERMT2, FEZ1, FEZ2, FGF1, FGF5, FHL1, FHL3, FHOD1, FHOD3, FJX1, FKBP14, FKBP1B, FLI1, FLNB, FLNC,
FLOT2, FMNL3, FMR1, FN1, FNDC3A, FNDC3B, FNDC4, FOSL1, FOXC2, FOXD1, FOXL1, FOXL2, FOXM1, FRS2, FSD1L, FSTL1, FSTL3, FTSJ1, FUOM, FUT8, FXYD5, FZD10, FZD2, FZD5, G0S2,
GABBR1, GALM, GALNT11, GALNT14, GALNT2, GALNT3, GAS6, GBGT1, GDF1, GDPD5, GEN1, GINM1, GINS2, GJA5, GJC1, GLB1L, GLCE, GLI2, GLIPR1, GLT8D2, GLUD1, GLUD2, GMFB, GNB4, GNG10,
GNG12, GNL3L, GOLGA7B, GOLM2, GP1BB, GPC4, GPC6, GPR143, GPR155, GPR161, GPR68, GPRC5A, GPRC5B, GPRC5C, GPRIN1, GRAMD1A, GSN, GUF1, HACD1, HAS2, HDAC9, HEG1, HELLS, HEPHL1, HERC6,
HES2, HHAT, HMGA2, HMGB3, HMGCS1, HNRNPL, HOMER3, HOXC12, HOXC4, HOXC8, HPRT1, HS3ST2, HSBP1, HSD11B1, HSD17B7, HSF2BP, HSH2D, HSP90B1, HSP90B2P, HSPA5, HSPG2, HTR1D, HTRA1, HYI, IDH1,
IER3, IFI27, IFI27L1, IFI27L2, IFI35, IFI44, IFIH1, IFIT1, IFIT1B, IFIT2, IFIT3, IFITM1, IFITM2, IFITM3, IFNAR2, IFT57, IGFBP7, IKBIP, IKBKE, IL11, IL13RA1, IL15, IL18R1, IL1A, IL1B,
IL27RA, IL6ST, IL7R, ILK, IMPDH1, INF2, INHBA, INPP5A, INPP5F, INSR, INSYN2B, IQCE, IQGAP3, IRF1, ISG15, ISY1, ISY1-RAB43, ITGA2, ITGA3, ITGA5, ITGA6, ITGAV, ITGB1, ITGB3, ITGB4,
ITGB5, ITGB6, ITPR3, ITPRIPL2, ITSN1, IVNS1ABP, JAK1, JPH2, JPT2, KANK4, KATNAL1, KBTBD7, KCNH1, KCNIP3, KCNJ15, KCNMA1, KCNMB4, KCNQ5, KCNS2, KCTD12, KCTD3, KDELR1, KDELR2, KDELR3, KIAA0040,
KIAA1549L, KIF23, KIF24, KIF3B, KIF3C, KIF4A, KIF4B, KIF6, KLC2, KLF12, KLHL23, KLHL34, KLHL5, KNL1, KRT13, KRT15, KRT18, KRT19, KRT33A, KRT7, KRT8, KRT81, L1CAM, L1TD1, L3MBTL3,
LAMA3, LAMB1, LAMB2, LAMB3, LAMC1, LAMC2, LANCL1, LAPTM4A, LARGE1, LARGE2, LAYN, LCAT, LCN2, LGALS1, LGALS3BP, LGALS9, LGALS9B, LGALS9C, LHB, LHFPL6, LHX5, LIF, LIFR, LIG1, LIMA1,
LIMD2, LIN7C, LIPA, LIPG, LIX1L, LMCD1, LMF2, LMX1B, LOXL1, LOXL2, LPAR1, LPCAT1, LPCAT2, LRP8, LRRC3, LRRC4, LRRC45, LRRC49, LRRC8C, LRRN4, LSS, LTBP1, LTBP2, LY6E, LYL1,
MACC1, MACF1, MACIR, MAGED1, MAGED2, MALL, MAMDC2, MAN2A1, MAN2B2, MANBAL, MAP1S, MAP4K4, MAP6, MARCHF4, MARCKSL1, MARVELD1, MAST1, MATN3, MBOAT1, MBOAT7, MCAM, MCOLN3, MECOM, MEGF6, MEGF8,
MELTF, METAP1D, MFAP2, MFAP5, MFGE8, MFNG, MFSD2A, MGAT2, MGAT5B, MGST3, MICA, MICAL1, MICB, MIGA1, MIMS2, MISP, MLPH, MMP10, MMP14, MMP19, MMP2, MMP9, MOCS1, MPDZ, MPHOSPH9,
MPV17L2, MRC2, MSANTD3-TMEFF1, MSH6, MSMO1, MSN, MSRB3, MST1R, MT1X, MT2A, MTCL2, MTERF1, MTFP1, MTFR1, MTHFD1, MTHFS, MTMR10, MTMR9, MUC1, MVD, MVP, MX1, MX2, MXRA7, MYADM,
MYBL1, MYH9, MYL12A, MYL12B, MYL9, MYO1C, MYO1D, MYOF, MYOM3, MYORG, NACAD, NANS, NAV1, NCAPG2, NCEH1, NCS1, NEDD4L, NEGR1, NEK1, NETO1, NEURL1B, NEXN, NF2, NFATC4, NFIC,
NHERF2, NHLRC3, NID2, NIPSNAP2, NKX1-2, NLGN2, NLRC5, NME1-NME2, NME2, NME2P1, NME4, NME7, NMI, NMNAT2, NOG, NOL4L, NPNT, NPTN, NPTXR, NPY4R, NPY4R2, NRBP2, NRCAM, NRP1, NSD2,
NT5DC1, NT5DC3, NT5E, NTM, NUCKS1, NUDCD1, NUDT15, NUDT4, NUDT8, NUF2, NUP35, NXPE3, OAS2, OAS3, OAT, OCRL, OGFOD3, OPHN1, OPTN, ORAI3, OSBPL5, P2RY2, P3H1, P4HA2, P4HA3,
PADI3, PAK3, PALM2AKAP2, PAM, PAQR4, PARK7, PARP10, PARP12, PARP14, PARP4, PARP9, PARVA, PARVB, PBK, PBLD, PCBD1, PCBP4, PCDH7, PCDHB10, PCDHB5, PCDHB9, PCDHGB5, PCDHGB8P, PCNX1, PCYOX1,
PCYT2, PDCD1LG2, PDE2A, PDE4A, PDE4DIP, PDGFB, PDGFC, PDIA3, PDIA4, PDIA6, PDLIM7, PDPN, PDZD11, PEAR1, PEX5, PEX5L, PFKFB4, PGAP6, PGGHG, PGM2L1, PGM3, PGPEP1, PHACTR3, PHF11, PHF19,
PHKB, PHLDB1, PHTF1, PI4K2B, PIK3CD, PIMREG, PIP4P2, PKIB, PKM, PKN2, PKN3, PKP2, PLAAT3, PLAC1, PLAT, PLAU, PLCB3, PLCB4, PLD5, PLEC, PLEK2, PLEKHF1, PLEKHH2, PLEKHO1, PLLP,
PLOD1, PLOD2, PLOD3, PLP2, PLPPR5, PLSCR1, PMEPA1, PML, PMP22, PNMA2, PODXL, POGLUT3, POLE2, POLI, POLQ, POMGNT1, POMT2, POU2F2, PPIL4, PPM1J, PPM1K, PPP1R14A, PPP1R18, PPP1R3G, PPP3CA,
PRC1, PRDX3, PRICKLE4, PRKAB1, PRKAR1B, PRKCQ, PROX1, PRR15, PRR5L, PRRG1, PRXL2C, PSAP, PSEN2, PSG1, PSG3, PSG4, PSG6, PSG7, PSG8, PSG9, PSIP1, PSMB5, PSMD2, PSTPIP2, PTAFR,
PTDSS2, PTGES3, PTGFRN, PTHLH, PTMS, PTPRB, PTPRG, PTPRK, PTTG1IP, PXDN, PXMP4, PYGB, QPRT, QRICH2, QSER1, RAB11FIP2, RAB11FIP3, RAB12, RAB17, RAB23, RAB34, RAB36, RAB3B, RAB42, RAB43,
RABAC1, RAC2, RAI14, RALA, RAPGEF3, RASA1, RASA3, RASGRP3, RASSF8, RBM3, RBMS2, RBMS3, RBP1, RBPMS, RCBTB1, RCN1, RDX, RECQL, REEP2, RELL1, REPS2, RET, REXO5, RFLNA, RFLNB,
RGL2, RGS10, RGS14, RGS19, RHBDL1, RHOBTB1, RHOBTB3, RHOC, RIGI, RIMS2, RIPK3, RIPOR1, RNF103-CHMP3, RNF128, RNF180, RNF213, RNPEPL1, ROR1, RPE, RPEL1, RPL22L1, RRAS, RRBP1, RRM2, RTKN,
RTL8A, RTL8B, RTL8C, RTN4R, RUNX1, S100A10, S100A11, S100A13, S100A3, S1PR1, S1PR3, SAA1, SAA2, SACK1A, SACK1D, SACS, SAMD14, SAMD4A, SAMD9L, SAMHD1, SANBR, SCD, SCFD2, SCLT1, SCN4B,
SCUBE2, SDC3, SDCBP, SDF2L1, SDK1, SDK2, SEC16B, SEC23A, SEMA3A, SEMA3C, SEMA4F, SEPTIN11, SEPTIN2, SEPTIN6, SERF1A, SERF1B, SERPINB1, SERPINB6, SERPINE1, SERPINE2, SERPINF1, SERPING1, SERPINH1, SERTAD4, SESTD1,
SETBP1, SFR1, SFXN3, SGCB, SH2B3, SH2D2A, SH2D5, SH3BGRL, SH3TC1, SH3TC2, SHANK3, SHC1, SHISA5, SHROOM1, SHROOM3, SHROOM4, SIX4, SLC12A4, SLC12A7, SLC12A9, SLC16A3, SLC1A3, SLC22A5, SLC23A2, SLC24A5,
SLC25A24, SLC26A4, SLC27A6, SLC2A12, SLC2A6, SLC33A2, SLC35A5, SLC35B4, SLC35F3, SLC37A1, SLC37A4, SLC38A12, SLC38A4, SLC39A10, SLC39A11, SLC39A13, SLC39A8, SLC43A2, SLC44A3, SLC45A3, SLC46A3, SLC4A3, SLC67A1, SLC8A1, SLC9D1,
SLFN11, SLFN13, SLIT2, SLIT3, SLITRK6, SLMAP, SMAD6, SMARCA1, SMARCD3, SMOC1, SMS, SMURF2, SMYD2, SMYD3, SNAI2, SNTA1, SNX10, SNX12, SNX24, SNX4, SNX7, SOCS2, SORBS3, SP100, SP110,
SPARC, SPATA20, SPC25, SPHK1, SPOCD1, SPRED1, SPRY2, SPRY4, SPTLC1, SRD5A1, SRPX, SSR3, SSX2IP, ST3GAL1, ST3GAL4, ST6GAL1, ST8SIA2, STAMBP, STARD4, STAT1, STEAP3, STK32B, STX1A, STX2, SUCLG2,
SUGCT, SULF2, SUN2, SUSD5, SYDE1, SYNC, SYNE3, SYNJ2BP, SYNM, SYNPO, TACC1, TAF9B, TAGLN, TAGLN2, TAP1, TARBP1, TARS3, TBC1D1, TBCD, TBCK, TCEAL3, TCEAL5, TCF3, TCTN2, TDRD7,
TEAD2, TENM3, TENM4, TESK1, TEX2, TFCP2L1, TFPI2, TGFB1, TGFB1I1, TGFB2, TGFBI, TGFBR2, TGIF2, TGM2, THBS1, THBS2, THOP1, THSD4, THY1, TIAM2, TINAGL1, TLDC2, TLE2, TLL1, TMC6,
TMCO4, TMED7, TMED7-TICAM2, TMEFF1, TMEM132A, TMEM132B, TMEM181, TMEM200B, TMEM204, TMEM231, TMEM255B, TMEM263, TMEM53, TMEM65, TMEM8B, TMEM92, TMEM97, TMEM98, TMOD2, TMTC3, TNC, TNFAIP1, TNFRSF10A, TNFRSF10B, TNFRSF10C,
TNFRSF10D, TNFRSF12A, TNFRSF1A, TNFSF12, TNFSF12-TNFSF13, TNS1, TNS4, TOMM34, TP53I11, TPCN2, TPM1, TPM4, TRABD2B, TRIM14, TRIM21, TRIM47, TRIP13, TRPC1, TRPM2, TSKU, TSLIG3A, TSPAN1, TSPAN15, TSPAN3, TSPAN4,
TTC21B, TTC38, TTL, TTLL7, TTYH3, TUBA1A, TUBA1B, TUBB, TUBB3, TUBB6, TUSC3, TWF1, TWSG1, TXNDC5, TXNRD3, UAP1L1, UBA7, UBASH3B, UBE2Q2, UBXN11, UCHL3, UCN2, UCP2, UGGT1, UHRF1,
ULK2, UPK1B, UROD, UROS, USP18, USP41P, USP46, UTP14A, UTP14C, VAMP3, VAMP5, VAV2, VCAN, VCL, VDR, VEGFC, VIM, VOPP1, VSIG10, VSIR, VWA5A, WDPCP, WDR54, WDR76, WNK4,
WNT3, WNT5B, WNT7A, WNT9A, WSB2, WWTR1, XAF1, XRN2, XTBD1, XYLT1, YES1, YWHAH, ZBTB10, ZBTB41, ZBTB42, ZDHHC14, ZDHHC2, ZFP36L2, ZFP57, ZFTA, ZNF160, ZNF239, ZNF318, ZNF347, ZNF469,
ZNF512, ZNF665, ZNF689, ZNF775, ZNF827

Study: PMC8452081
